# Regulation of actin dynamics for phagocytic cup formation

Organism: Homo sapiens
Source: miEAA, miRPathDB Reactome mature

microRNAs (42):
hsa-miR-1226-3p hsa-miR-1233-5p hsa-miR-185-3p hsa-miR-193b-3p hsa-miR-200b-3p hsa-miR-200c-3p hsa-miR-224-5p hsa-miR-3127-5p hsa-miR-346 hsa-miR-361-5p hsa-miR-374a-3p hsa-miR-378a-3p hsa-miR-3917 hsa-miR-423-5p hsa-miR-4260 hsa-miR-429 hsa-miR-4300 hsa-miR-4324 hsa-miR-450a-2-3p hsa-miR-4720-5p hsa-miR-4799-3p hsa-miR-484 hsa-miR-524-3p hsa-miR-525-3p hsa-miR-550a-3p
hsa-miR-5572 hsa-miR-5588-5p hsa-miR-5591-5p hsa-miR-6090 hsa-miR-626 hsa-miR-6716-5p hsa-miR-6726-5p hsa-miR-6778-5p hsa-miR-6785-3p hsa-miR-6786-3p hsa-miR-6810-5p hsa-miR-6827-5p hsa-miR-6876-3p hsa-miR-9-3p hsa-miR-920 hsa-miR-99a-3p hsa-miR-99b-3p
